CAB39
Homo sapiens, miEAA, NPInter mature

microRNAs (77):
- hsa-miR-103a-2-5p
- hsa-miR-107
- hsa-miR-1179
- hsa-miR-1184
- hsa-miR-1197
- hsa-miR-129-2-3p
- hsa-miR-1301-3p
- hsa-miR-130a-3p
- hsa-miR-130b-3p
- hsa-miR-155-3p
- hsa-miR-15a-3p
- hsa-miR-15b-3p
- hsa-miR-16-1-3p
- hsa-miR-181a-3p
- hsa-miR-181b-5p
- hsa-miR-181c-3p
- hsa-miR-181d-5p
- hsa-miR-183-3p
- hsa-miR-187-3p
- hsa-miR-195-3p
- hsa-miR-19a-3p
- hsa-miR-19b-1-5p
- hsa-miR-19b-2-5p
- hsa-miR-200b-3p
- hsa-miR-200c-3p
- hsa-miR-205-3p
- hsa-miR-23a-3p
- hsa-miR-26a-2-3p
- hsa-miR-26b-3p
- hsa-miR-27a-3p
- hsa-miR-27b-3p
- hsa-miR-299-3p
- hsa-miR-29b-1-5p
- hsa-miR-301a-3p
- hsa-miR-301b-3p
- hsa-miR-3118
- hsa-miR-3143
- hsa-miR-3161
- hsa-miR-3169
- hsa-miR-331-3p
- hsa-miR-335-3p
- hsa-miR-338-3p
- hsa-miR-382-5p
- hsa-miR-424-3p
- hsa-miR-4262
- hsa-miR-4275
- hsa-miR-4289
- hsa-miR-429
- hsa-miR-4295
- hsa-miR-4310
- hsa-miR-4326
- hsa-miR-450b-3p
- hsa-miR-454-3p
- hsa-miR-497-3p
- hsa-miR-507
- hsa-miR-512-3p
- hsa-miR-513a-3p
- hsa-miR-518a-3p
- hsa-miR-520d-3p
- hsa-miR-524-3p
- hsa-miR-527
- hsa-miR-543
- hsa-miR-548l
- hsa-miR-548p
- hsa-miR-548q
- hsa-miR-548t-5p
- hsa-miR-548x-3p
- hsa-miR-556-3p
- hsa-miR-557
- hsa-miR-633
- hsa-miR-664a-3p
- hsa-miR-758-3p
- hsa-miR-802
- hsa-miR-873-5p
- hsa-miR-877-3p
- hsa-miR-93-3p
- hsa-miR-935
